Organism: Homo sapiens
Source: miEAA, miRTarBase mature

microRNAs (1):
hsa-miR-98-5p

microRNA set: HIST2H2BC
